Organism: Homo sapiens
Source: DisGeNET, all sources
Class: Finding

Score 0.1 to 0.3 (32):
ABCD1, KIF1A, CAPN1, TIMM8A, HTT, KIF5A, NTRK2, POU3F4, PSEN1, RTN2, SPAST, SPG7, UCHL1, ADGRG1, CYP7B1, ATP6AP2, STUB1, ERLIN2, RAB18, SPART, SLC39A14, ATL1, PIGT, ANO10, GBA2,
REEP1, FA2H, SPG11, SELENOI, SLC52A3, ZFYVE27, SAMD9L

Disease: Ankle clonus
UMLS: C0238651
